myosin I binding
Nakaseomyces glabratus CBS 138, Gene Ontology annotations

Binding to a class I myosin; myosin I heavy chains are single-headed, possess tails of various lengths, and do not self-associate into bipolar filaments.

Identifier: GO:0017024
Parent terms: is a myosin binding
Aspect: molecular function
Evidence codes: IEA electronic annotation

Genes annotated directly (1):
- CAGL0H07755g: enables, IEA
